epithalamus development
Danio rerio, Gene Ontology annotations

The progression of the epithalamus over time from its initial formation until its mature state. The epithalamus is the small dorsomedial area of the thalamus including the habenular nuclei and associated fiber bundles, the pineal body, and the epithelial roof of the third ventricle.

Identifier: GO:0021538
Parent terms: is a animal gross anatomical part developmental process; part of diencephalon development
Child terms with annotated genes: habenula development (13)
Aspect: biological process
Evidence codes: IGI genetic interaction; IMP mutant phenotype

Genes annotated directly (4):
- tbx2b (T-box transcription factor 2b): acts upstream of or within, IMP PMID:18385257; IMP PMID:18629869
- sox2 (SRY-box transcription factor 2): acts upstream of or within, IMP PMID:24498133
- pax6b (paired box 6b): acts upstream of or within, IGI with ZFIN:ZDB-MRPHLNO-041116-1, ZFIN:ZDB-MRPHLNO-041116-2 PMID:24528677
- pitx2 (paired-like homeodomain 2): acts upstream of or within, IMP PMID:24598158

Further genes annotated to more specific terms (12):
daam1a, med12, mib1, neurod4, neurog1, notch1a, shha, smo, ulk2, wif1, wls, wnt4
